hippocampus development
Homo sapiens, Gene Ontology annotations

The progression of the hippocampus over time from its initial formation until its mature state.

Identifier: GO:0021766
Synonyms: hippocampal formation development
Parent terms: is a animal gross anatomical part developmental process; part of pallium development; part of limbic system development
Child terms with annotated genes: ammon gyrus development (1); dentate gyrus development (10)
Aspect: biological process
Evidence codes: IEA electronic annotation; IMP mutant phenotype; ISS sequence or structural similarity

Genes annotated directly (3):
- MFSD2A (MFSD2 lysolipid transporter A, lysophospholipid): involved in, IEA; ISS PMID:24828044
- GSK3B (glycogen synthase kinase 3 beta): involved in, IMP PMID:19581563
- PLXNA3 (plexin A3): acts upstream of or within, ISS (results in development of dentate gyrus; results in development of hippocampus CA3; results in development of hippocampus CA3)

Genes annotated directly: involved in, IEA (26):
ATP2B4 CASP3 CFL1 EIF2B5 EZH1 EZH2 FEZ1 GRIN3A HTR5A KCNA1 KDM6B MDK NCOA1 NEFL OGDH PHLPP2 PPP1R9B RARA SLC32A1 SRD5A1 SRD5A2 TUBA1A UQCRQ XRN2 ZIC1
ZIC3

Genes annotated directly: involved in, ISS; IEA (6):
SEMA6B RELN FGF13 SCT TSKU KIF14

Genes annotated directly: involved in, ISS (6):
- BBS2 (Bardet-Biedl syndrome 2)
- EPHA5 (EPH receptor A5)
- BBS4 (Bardet-Biedl syndrome 4)
- MKKS (MKKS centrosomal shuttling protein)
- KIRREL3 (kirre like nephrin family adhesion molecule 3)
- PAFAH1B1 (platelet activating factor acetylhydrolase 1b regulatory subunit 1)

Further genes annotated to more specific terms (9):
BLOC1S6, CDK6, FXR1, FXR2, LRP8, NEUROD1, PROX1, PTEN, TMEM108
